Phenotype: Hemolytic-uremic syndrome
Species: Homo sapiens
Database: Human Phenotype Ontology gene annotations
Description: A thrombotic microangiopathy with presence of non-immune, intravascular hemolytic anemia, thrombocytopenia and acute kidney injury. A vicious cycle of complement activation, endothelial cell damage, platelet activation, and thrombosis is the hallmark of the disease.
Identifier: HP:0005575
Synonyms: Hemolytic uremic syndrome
Parent terms: is a Abnormal renal physiology

Genes with this phenotype in their diseases (17):
- DGKE (diacylglycerol kinase epsilon): immunoglobulin-mediated membranoproliferative glomerulonephritis (OMIM:615008, occasional)
- ADAMTS13 (ADAM metallopeptidase with thrombospondin type 1 motif 13): congenital thrombotic thrombocytopenic purpura (OMIM:274150)
- ZNFX1 (zinc finger NFX1-type containing 1): immunodeficiency 91 and hyperinflammation (OMIM:619644, 1/15)
- C1GALT1C1 (C1GALT1 specific chaperone 1): hemolytic uremic syndrome, atypical, 8, with rhizomelic short stature (OMIM:301110, 2/2)
- CFI (complement factor I): atypical hemolytic-uremic syndrome with I factor anomaly (OMIM:612923, 3/5)
- PRDX1 (peroxiredoxin 1): methylmalonic aciduria and homocystinuria type cblC (OMIM:277400)
- CFHR1 (complement factor H related 1): hemolytic uremic syndrome, atypical, susceptibility to, 1 (OMIM:235400)
- TMEM165 (transmembrane protein 165): TMEM165-congenital disorder of glycosylation (OMIM:614727, 1/4)
- C3 (complement C3): atypical hemolytic-uremic syndrome with C3 anomaly (OMIM:612925)
- MMACHC (metabolism of cobalamin associated C): Methylmalonic acidemia with homocystinuria, type cblC (ORPHA:79282, very rare); methylmalonic aciduria and homocystinuria type cblC (OMIM:277400)
- CFH (complement factor H): hemolytic uremic syndrome, atypical, susceptibility to, 1 (OMIM:235400)
- CFB (complement factor B): atypical hemolytic-uremic syndrome with B factor anomaly (OMIM:612924, 9/12)
- THBD (thrombomodulin): atypical hemolytic-uremic syndrome with thrombomodulin anomaly (OMIM:612926, 7/7)
- CFHR3 (complement factor H related 3): hemolytic uremic syndrome, atypical, susceptibility to, 1 (OMIM:235400)
- MTRR (5-methyltetrahydrofolate-homocysteine methyltransferase reductase): Methylcobalamin deficiency type cblE (ORPHA:2169, occasional)
- COG1 (component of oligomeric golgi complex 1): COG1-congenital disorder of glycosylation (OMIM:611209, 1/2)
- CD46 (CD46 molecule): atypical hemolytic-uremic syndrome with MCP/CD46 anomaly (OMIM:612922, 2/2)
